Organism: Mus musculus
Source: Alliance of Genome Resources disease annotations
Evidence codes: IEA electronic annotation

Associated genes (3):
- Nqo1 (NAD(P)H dehydrogenase, quinone 1): implicated via orthology, IEA based on NQO1 (Hsa)
- Zrsr2-ps1 (zinc finger (CCCH type), RNA binding motif and serine/arginine rich 2, pseudogene 1): implicated via orthology, IEA based on ZRSR2 (Hsa)
- Zrsr2 (zinc finger (CCCH type), RNA binding motif and serine/arginine rich 2): implicated via orthology, IEA based on ZRSR2 (Hsa)

Further genes annotated to more specific terms (55):
Actr1a Arpc4 Bnip1 Brip1 Cbs Ctss Dbn1 Dcc Dop1a Dop1b Dscam Dscaml1 Dyrk1a Dyrk1b Dyrk2 Dyrk3 Ercc2 Ercc3 Fabp3 Fmr1 Fxr1 Fxr2 Gart Gata1 Gdi2
Hnmt Hspd1 Igfbp3 Ihh Itsn1 Itsn2 Mecp2 Meis1 Meis2 Meis3 Mmp9 Mthfd1 Mthfr Napb Neo1 Pcnt Pofut2 Rai1 Rcan1 Rcan2 Rcan3 Reln Rplp0 Snap25 Sod1
Srsf4 Synj1 Synj2 Timp1 Tuba1a

Disease: chromosomal duplication syndrome
A chromosomal disease that has material basis in extra copies of a chromosomal region.
Identifier: DOID:0060429
Synonyms: chromosomal duplication; chromosomal duplications; chromosome duplication; chromosome duplications
Parent terms: is a chromosomal disease; is a syndrome; is a Chromosome Aberrations
Child terms with annotated genes: syndromic X-linked intellectual disability Lubs type (1); syndactyly type 1 (1); Trisomy (53)
